# ectopic neuron WBPhenotype:0001194

Organism: Caenorhabditis elegans
Source: WormEnrichr library Phenotypes WormBase 2018
Set type: genes associated with a phenotype

Genes (9):
- mom-5 (Protein mom-5)
- cnt-2 (Arf-GAP with ANK repeat and PH domain-containing protein cnt-2)
- egl-5 (Homeobox protein egl-5)
- unc-3 (Transcription factor unc-3)
- grp-1 (GTP exchange factor for ARFs 1)
- gld-1 (Female germline-specific tumor suppressor gld-1)
- rax-2
- hlh-14 (Helix-loop-helix protein 14)
- prkl-1 (LIM zinc-binding domain-containing protein)
